Organism: Homo sapiens
Source: miEAA, miRPathDB GO Molecular function mature

microRNAs (3):
hsa-miR-200c-3p hsa-miR-203a-3p hsa-miR-371a-3p

microRNA set: phospholipase C activity
